Organism: Homo sapiens
Source: miEAA, GO Annotations indirect mature

microRNAs (1):
hsa-miR-181b-5p

microRNA set: regulation of branching involved in ureteric bud morphogenesis (GO:0090189)
